Organism: Homo sapiens
Source: Probes & Drugs

Targets (19):
- SLC6A2 (solute carrier family 6 member 2): biochemical pActivity 5.5
- DRD1 (dopamine receptor D1): biochemical pActivity 4.68
- ADORA3 (adenosine A3 receptor): biochemical pActivity 5.22
- PDE4D (phosphodiesterase 4D): biochemical pActivity 4.68
- ESR1 (estrogen receptor 1): agonist; biochemical pActivity 5.9
- AR (androgen receptor): biochemical pActivity 6.92
- SHBG (sex hormone binding globulin): biochemical pActivity 6.6
- KCNH2 (potassium voltage-gated channel subfamily H member 2): biochemical pActivity 4.49
- CCKBR (cholecystokinin B receptor): biochemical pActivity 4.6
- NR3C1 (nuclear receptor subfamily 3 group C member 1): biochemical pActivity 6.85
- AGTR1 (angiotensin II receptor type 1): biochemical pActivity 4.75
- CHRM2 (cholinergic receptor muscarinic 2): biochemical pActivity 5.74
- SLC6A3 (solute carrier family 6 member 3): biochemical pActivity 4.9
- PTGS1 (prostaglandin-endoperoxide synthase 1): biochemical pActivity 4.54
- DRD3 (dopamine receptor D3): biochemical pActivity 5.29
- SLC6A4 (solute carrier family 6 member 4): biochemical pActivity 4.94
- NR1I2 (nuclear receptor subfamily 1 group I member 2): biochemical pActivity 5.62
- OPRM1 (opioid receptor mu 1): biochemical pActivity 4.59
- PGR (progesterone receptor): agonist; biochemical pActivity 8.52; drug target

Compound: desogestrel
